Compounds and their targets, Probes & Drugs
Organism: Homo sapiens

PD137020: FAAH (covalent; biochemical pActivity 7.26)
PD169796: FAAH (covalent; biochemical pActivity 7.26)
PD169804: FAAH (covalent; biochemical pActivity 7.29)
PD139417: FAAH (covalent; biochemical pActivity 7.29); TRPA1 (cellular pActivity 4.76); MGLL (cellular pActivity 6.92)
PD136732: FAAH (covalent; biochemical pActivity 7.3)
PD140025: FAAH (covalent; biochemical pActivity 7.3)
PD169817: FAAH (covalent; biochemical pActivity 7.3)
PD139493: FAAH (covalent; biochemical pActivity 7.3); MGLL (covalent)
PD136733: FAAH (covalent; biochemical pActivity 7.33)
PD169814: FAAH (covalent; biochemical pActivity 7.33)
PD138496: FAAH (covalent; biochemical pActivity 7.34; cellular pActivity 7.34)
PD136729: FAAH (covalent; biochemical pActivity 7.37)
PD136787: FAAH (covalent; biochemical pActivity 7.38)
PD169808: FAAH (covalent; biochemical pActivity 7.38)
PD169779: FAAH (covalent; biochemical pActivity 7.39)
PD169785: FAAH (covalent; biochemical pActivity 7.39)
PD139421: FAAH (covalent; biochemical pActivity 7.4); TRPA1 (cellular pActivity 4.41); MGLL (cellular pActivity 7.01)
PD169784: FAAH (covalent; biochemical pActivity 7.41)
PD139492: FAAH (covalent; biochemical pActivity 7.42); MGLL (covalent)
PD139444: FAAH (covalent; biochemical pActivity 7.42); TRPV1 (cellular pActivity 4.94); TRPA1 (cellular pActivity 5.04)
PD139504: FAAH (covalent; biochemical pActivity 7.43); MGLL (covalent)
PD139433: FAAH (covalent; biochemical pActivity 7.43); TRPA1 (cellular pActivity 4.45)
PD169783: FAAH (covalent; biochemical pActivity 7.44)
PD169813: FAAH (covalent; biochemical pActivity 7.44)
PD139428: FAAH (covalent; biochemical pActivity 7.45); TRPA1 (cellular pActivity 4.32)
PD169767: FAAH (covalent; biochemical pActivity 7.46)
PD169807: FAAH (covalent; biochemical pActivity 7.46)
PD169771: FAAH (covalent; biochemical pActivity 7.47)
PD139425: FAAH (covalent; biochemical pActivity 7.47); MGLL (cellular pActivity 6.09); TRPA1 (cellular pActivity 4.01)
PD139694: FAAH (covalent; biochemical pActivity 7.48)
PD138500: FAAH (covalent; biochemical pActivity 7.49; cellular pActivity 7.5)
PD140033: FAAH (covalent; biochemical pActivity 7.5)
PD169769: FAAH (covalent; biochemical pActivity 7.5)
PD169777: FAAH (covalent; biochemical pActivity 7.5)
PD136730: FAAH (covalent; biochemical pActivity 7.51)
PD169765: FAAH (covalent; biochemical pActivity 7.51)
PD169803: FAAH (covalent; biochemical pActivity 7.51)
PD169781: FAAH (covalent; biochemical pActivity 7.52)
PD138501: FAAH (covalent; biochemical pActivity 7.52; cellular pActivity 7.52)
PD169770: FAAH (covalent; biochemical pActivity 7.54)
